mean corpuscular volume
Homo sapiens, Harmonizome dataset GAD Gene-Disease Associations

A mean corpuscular volume is the result of calculation of the mean volume of erythrocytes in a blood sample. (Experimental Factor Ontology, EFO_0004526)

Set type: disease
Association: gene-disease associations curated from genetic association studies
Measurement: genetic association by data aggregation from genome-wide association and other genetic association studies

Genes (18):
- RCL1 (RNA terminal phosphate cyclase like 1)
- IKZF1 (IKAROS family zinc finger 1)
- FNTB (farnesyltransferase, CAAX box, subunit beta)
- CCND3 (cyclin D3)
- KIT (KIT proto-oncogene, receptor tyrosine kinase)
- FAM234A (family with sequence similarity 234 member A)
- HBS1L (HBS1 like translational GTPase)
- MYB (MYB proto-oncogene, transcription factor)
- BYSL (bystin like)
- TMPRSS6 (transmembrane serine protease 6)
- HFE (homeostatic iron regulator)
- RTBDN (retbindin)
- TFRC (transferrin receptor)
- CD164 (CD164 molecule)
- BCL11A (BCL11 transcription factor A)
- TFR2 (transferrin receptor 2)
- MARCHF8 (membrane associated ring-CH-type finger 8)
- CITED2 (Cbp/p300 interacting transactivator with ED-rich tail 2)
